Organism: Schizosaccharomyces pombe
Source: PomBase single-locus phenotype annotations

Genes whose perturbation gives this phenotype (11):
- cbp7 (protein Cbp7): cbp7delta (deletion, transcript expression level) PMID:34634819
- cbp8 (protein Cbp8): cbp8delta (deletion, transcript expression level) PMID:34634819
- mpa1 (protein Mpa1): mpa1delta (deletion, transcript expression level) PMID:28334955
- mrh5 (RNA helicase): mrh5-E262A (amino_acid_mutation, Not assayed or wild type, quantitative PCR) PMID:38499152; mrh5delta (deletion, quantitative PCR) PMID:38499152; mrh5-D261A (amino_acid_mutation, Not assayed or wild type, quantitative PCR) PMID:38499152
- mss116 (ATP-dependent RNA helicase Mss116): mss116delta (deletion, transcript expression level) PMID:38604460
- mtf1 (RNA polymerase-specificity factor Mtf1): mtf1delta (deletion, quantitative PCR) PMID:21357609
- mtf2 (translation protein): mtf2::kanMX6 (disruption, Not assayed or wild type, transcript expression level) PMID:29458562
- pet127 (RNA metabolism pathway protein Pet127): pet127+ (wild_type, Overexpression, transcript expression level) PMID:17292401
- ppr10 (protein Ppr10): ppr10delta (deletion, transcript expression level) PMID:28334955
- rpo41 (RNA polymerase Rpo41): rpo41delta (deletion, quantitative PCR) PMID:21357609
- shy1 (cytochrome c oxidase assembly protein Shy1): shy1delta (deletion, quantitative PCR) PMID:39289458

Further genes annotated to more specific terms (1):
trz2

Phenotype: decreased mitochondrial RNA level
A cell phenotype observed in the vegetative growth phase of the life cycle in which the amount of mitochondrial RNA measured in a cell is lower than normal. Total RNA or a specific RNA may be affected.
Identifier: FYPO:0003423
Synonyms: decreased mitochondrial RNA level during vegetative growth; decreased mitochondrial transcript level; decreased RNA level in mitochondrion; reduced mitochondrial RNA level
Parent terms: is a decreased RNA level during vegetative growth; is a altered RNA level in mitochondrion
Child terms with annotated genes: decreased mature mitochondrial tRNA level (1)
